Natural killer (NK) cells, Peritoneum
Homo sapiens, singleCellBase

Papers: Single-cell dissection of intratumoral heterogeneity and lineage diversity in metastatic gastric adenocarcinoma
Tissue: Peritoneum

Markers, PMID 33398161 (7):
- XCL1 (X-C motif chemokine ligand 1)
- GZMB (granzyme B)
- NKG7 (natural killer cell granule protein 7)
- NCAM1 (neural cell adhesion molecule 1)
- FCGR3A (Fc gamma receptor IIIa)
- IFNG (interferon gamma)
- PTPRC (protein tyrosine phosphatase receptor type C)
